# BAY-604

Organism: Homo sapiens
Source: Probes & Drugs

Targets (17):
- GABRB1 (gamma-aminobutyric acid type A receptor subunit beta1): biochemical pActivity 6.68
- GABRA1 (gamma-aminobutyric acid type A receptor subunit alpha1): biochemical pActivity 6.68
- GABRP (gamma-aminobutyric acid type A receptor subunit pi): biochemical pActivity 6.68
- GABRE (gamma-aminobutyric acid type A receptor subunit epsilon): biochemical pActivity 6.68
- GABRA4 (gamma-aminobutyric acid type A receptor subunit alpha4): biochemical pActivity 6.68
- GABRA6 (gamma-aminobutyric acid type A receptor subunit alpha6): biochemical pActivity 6.68
- GABRQ (gamma-aminobutyric acid type A receptor subunit theta): biochemical pActivity 6.68
- GABRG3 (gamma-aminobutyric acid type A receptor subunit gamma3): biochemical pActivity 6.68
- GABRG2 (gamma-aminobutyric acid type A receptor subunit gamma2): biochemical pActivity 6.68
- GABRB3 (gamma-aminobutyric acid type A receptor subunit beta3): biochemical pActivity 6.68
- DRD4 (dopamine receptor D4): biochemical pActivity 6.13
- GABRA5 (gamma-aminobutyric acid type A receptor subunit alpha5): biochemical pActivity 6.68
- GABRA2 (gamma-aminobutyric acid type A receptor subunit alpha2): biochemical pActivity 6.68
- GABRG1 (gamma-aminobutyric acid type A receptor subunit gamma1): biochemical pActivity 6.68
- GABRB2 (gamma-aminobutyric acid type A receptor subunit beta2): biochemical pActivity 6.68
- GABRA3 (gamma-aminobutyric acid type A receptor subunit alpha3): biochemical pActivity 6.68
- GABRD (gamma-aminobutyric acid type A receptor subunit delta): biochemical pActivity 6.68
